# Endometrial intraepithelial neoplasia

Organism: Homo sapiens
Source: DisGeNET, all sources
Class: Neoplastic Process

Score below 0.1, mostly text-mined (15):
PTEN, PAX2, TP53, AKT1, BCL2, CTNNB1, FOXO1, SMAD4, MLH1, MRC1, PIK3CA, PIK3CB, PIK3CD, PIK3CG, VEGFB

UMLS: C1333394
